Kinase: EPHA6 (EPH receptor A6)
Species: Homo sapiens
Database: KEA3, BioGRID 2021 library
Content: binding partners from BioGRID

Interacting proteins (5):
DEFA5 GPHA2 HNRNPL LDLR PROC
